L-valine transaminase activity (GO:0052655)
Homo sapiens, miEAA, GO Annotations indirect mature

microRNAs (5):
- hsa-miR-92a-3p
- hsa-miR-32-5p
- hsa-miR-484
- hsa-miR-615-3p
- hsa-miR-92b-3p
